Organism: Homo sapiens
Source: DISEASES (Jensen lab), experiments channel; confidence from 1 to 5

Genes annotated directly: confidence 1, TIGA (43):
SKAP1, ATXN2, WT1, SSPN, DMRTA1, RSPO1, OR10Q1, OR9I1, SNIP1, EIF2AK4, RAB11FIP4, OR1S1, HMGB4, AKT1, OR9Q2, CDCA8, ITPR2, PAPOLG, OMG, MEAF6, ZSCAN20, EVI2B, RARB, SRP14, SNX11,
SH2B3, OR1S2, DNALI1, OR9Q1, NF1, CHN2, PHETA1, CSMD2, EIF3M, BMF, EVI2A, TBX3, CUX2, AIRIM, SOX4, BHLHE41, GNL2, CPVL

Genes annotated directly: confidence 2, TIGA (7):
NCOA7, CYP19A1, HEY2, HDDC2, DDX52, GLDN, HNF1B

Further genes annotated to more specific terms (10):
AHCY, ASIP, BRCA2, EIF2S2, FRY, MAST4, N4BP2L1, N4BP2L2, RALY, ZAR1L

Term: endometrial carcinoma
A endometrial cancer that is located in the tissue lining the uterus.
Identifier: DOID:2871
Synonyms: carcinoma of endometrium; carcinoma of the endometrium; endometrial carcinomas; endometrioid carcinoma of female reproductive system; endometrium carcinoma; endometrium carcinomas
Parent terms: is a endometrial cancer; is a carcinoma
Child terms with annotated genes: Endometrioid Carcinomas (12)
